Organism: Caenorhabditis elegans
Source: WormEnrichr library Phenotypes WormBase 2018
Set type: genes associated with a phenotype

Genes (25):
aip-1 C17H11.6 cbp-1 chn-1 cul-1 cul-2 cup-2 der-2 dnj-27 fem-1 hrdl-1 hsf-1 hsp-75 ned-8 rbx-1 sel-1 skr-1 smo-1 trx-3 trxr-1 trxr-2 tsp-12 ubq-1 ubr-5 wdr-5.2

Gene list: hypersensitive to protein aggregation induced paralysis WBPhenotype:0001937
